Organism: Homo sapiens
Source: Harmonizome dataset CORUM Protein Complexes
Set type: protein complex
Association: protein-protein complex associations from curated complexes
Measurement: association by literature curation

Genes (25):
- RPL14 (ribosomal protein L14)
- RPL21 (ribosomal protein L21)
- DICER1 (dicer 1, ribonuclease III)
- RPL7 (ribosomal protein L7)
- RPL13 (ribosomal protein L13)
- RPL11 (ribosomal protein L11)
- MOV10 (Mov10 RNA helicase)
- RPL28 (ribosomal protein L28)
- EIF6 (eukaryotic translation initiation factor 6)
- RPL35A (ribosomal protein L35a)
- RPL32 (ribosomal protein L32)
- RPL34 (ribosomal protein L34)
- RPL19 (ribosomal protein L19)
- RPL27 (ribosomal protein L27)
- RPL18A (ribosomal protein L18a)
- RPLP2 (ribosomal protein lateral stalk subunit P2)
- RSL24D1 (ribosomal L24 domain containing 1)
- RPL15 (ribosomal protein L15)
- RPL7A (ribosomal protein L7a)
- RPL37A (ribosomal protein L37a)
- RPL12 (ribosomal protein L12)
- RPL36 (ribosomal protein L36)
- RPL30 (ribosomal protein L30)
- RPLP1 (ribosomal protein lateral stalk subunit P1)
- RPL10A (ribosomal protein L10a)

Set: TRBP containing complex (DICER, RPL7A, EIF6, MOV10 and subunits of the 60S ribosomal particle)
Link: http://mips.helmholtz-muenchen.de/genre/proj/corum/complexdetails.html?id=5380
